succinate transmembrane transporter activity
Danio rerio, Gene Ontology annotations

Enables the transfer of succinate, the dianion of ethane dicarboxylic acid, from one side of a membrane to the other.

Identifier: GO:0015141
Parent terms: is a C4-dicarboxylate transmembrane transporter activity
Child terms with annotated genes: citrate:succinate antiporter activity (2)
Aspect: molecular function
Evidence codes: IBA biological aspect of ancestor

Genes annotated directly (2):
- slc25a10a (solute carrier family 25 member 10a): enables, IBA
- slc13a5a (solute carrier family 13 member 5a): enables, IBA

Further genes annotated to more specific terms (2):
slc25a1a, slc25a1b
